microRNA set: Crtc1
Species: Mus musculus
Database: miEAA, miRTarBase mature

microRNAs (4):
- mmu-miR-3470a
- mmu-miR-181a-5p
- mmu-miR-149-5p
- mmu-miR-24-3p
